# (1->3)-beta-D-glucan biosynthetic process

Organism: Candida parapsilosis CDC317
Source: Gene Ontology annotations
Aspect: biological process
Evidence codes: IEA electronic annotation

The chemical reactions and pathways resulting in the formation of (1->3)-beta-D-glucans, compounds composed of glucose residues linked by (1->3)-beta-D-glucosidic bonds.

Genes annotated directly (2):
- GSL1 (Gsl1p): acts upstream of or within, IEA
- FKS2: acts upstream of or within, IEA

Further genes annotated to more specific terms (3):
FKS1, PGA4, PHR2

Identifier: GO:0006075
Synonyms: 1,3-beta-D-glucan biosynthetic process; 1,3-beta-glucan anabolism; 1,3-beta-glucan biosynthesis; 1,3-beta-glucan formation; 1,3-beta-glucan synthesis; beta-1,3 glucan anabolism
Parent terms: is a (1->3)-beta-D-glucan metabolic process; is a beta-glucan biosynthetic process
Child terms with annotated genes: cell wall (1->3)-beta-D-glucan biosynthetic process (3)
